Organism: Homo sapiens
Source: ChEA3, Enrichr query co-occurrence library
Content: the 300 genes that most often appear with the factor in gene lists submitted for enrichment analysis

Co-occurring genes (299):
NCOA3 EGR1 BHLHE40 AURKB HOOK1 HOOK2 FOS PTP4A3 CDKN1A ATF3 KLF4 PPL CHEK2 TINAGL1 PXDN CXCL10 CA2 DLEC1 PCDHB16 KLF5 LGALSL JUN CSTB DSP BTG2
SGK1 CELSR1 THBS1 FZR1 GDF15 SERPINB8 CNTN1 PRNP PERP ID2 LRIG1 GADD45B NDRG1 DDIT4 DUSP4 VSIG2 DUSP12 PTGS2 CCN2 GATA3 CD9 EGLN3 DUSP5 NR4A3 SLC7A11
MYC ATP1B1 ID1 SLC7A5 IGFBP3 GRHL3 HOPX FOSL2 LGALS12 SOX9 BCL6 CLDN1 PHLDA1 MAFB MLF2 IER3 SYTL2 ETS2 GSN LCN2 NR4A2 ERRFI1 CLU EPAS1 EGR2
NECTIN4 CCN1 TRAF3 AQP3 FGFR1 CASZ1 MGLL PSAT1 PLPPR3 PDPK1 FZD9 DDR2 DUSP6 ELF3 PLK2 EHF LGALS3 GATD3 IGFBP5 TXNIP CCND1 GJB2 PDK4 MRTFA HSPB1
CXXC1 LMO7 CD44 TACSTD2 FOSB NEBL FGFR3 JUP RAB27B TENT5C LRATD1 ID4 JUNB ADM KRT19 IRF6 MKI67 ITGB8 CD55 NR4A1 MYO5B FKBP5 ITGA6 KLF6 IRS2
HMOX1 PPFIBP2 ELOVL7 MAFF EPCAM HECA SDC4 SORL1 NFIB INSIG1 EMP1 NFKBIZ VAV3 PRDM1 FBXO32 SMIM29 FN1 CADPS2 ELL2 MAL2 SLC2A1 LAD1 ID3 TFAP2C CTDSP2
FLNB PTPRF NFIL3 ERBB3 LOXL2 VEGFA EFNA1 FADS1 GADD45G CLDN4 SERPINE2 NFIA FANCA RASGRP1 MPZL2 ADAMTS1 PMEPA1 NT5E DGAT2 PIGU SLC38A1 AHR RGS2 NAV2 RRM2
ARRDC3 SGK3 PARM1 TUBB2A IL1RN PPARG EMP2 MTUS1 SLC25A21 EFNA2 SERPINE1 DSC3 HBEGF MELTF ADGRG1 REXO2 EGR3 KLF10 NELL2 ABCA1 MT2A CYP1B1 CPM TNC ABLIM1
FHL2 CEBPD CXADR FMO4 ZFP36 SDC1 SULF2 ACSL1 GPX3 INHBB PLPP3 TMCC3 ELOVL6 TGFBR3 TNFAIP3 LRATD2 TIAM1 RUNX1 BAMBI HHAT CPA4 GADD45A EFNB2 PIK3R1 EPHA4
POLR1G RORA DPYSL2 EZR TGM2 CGN PRKCSH ESRP1 GRHL2 S100A8 THRB ALCAM CEBPA ANXA1 ETV5 SMAD7 CACNA1A ARID5B CRIM1 FABP5P1 GEM SOCS3 DMKN TPD52L1 LAMB3
SIPA1L2 EGFR ARL4C ZNF750 CPEB4 IGF1R ARRDC4 METAP2 CLMN COLEC11 POLR2D EPHA2 TUFT1 IER5 TENT5A BTG1 MATN2 KCNK1 SOCS2 GRB10 COBL FOXC1 CXCL14 LAMC2 KIAA1217
PRRG4 SLPI CEBPB S100A9 RBM47 EPS8 LYPD3 CD24 FOXA1 DDR1 KRT80 IKZF2 JAG1 NFKBIA DPP4 SORT1 PRSS23 HEY1 CITED2 EDN1 GCH1 ENPP2 KRT18 MYOF

Transcription factor: GRHL1 (grainyhead like transcription factor 1)
